Organism: Mus musculus
Source: miEAA, miRWalk GO mature

microRNAs (7):
- mmu-miR-29a-3p
- mmu-miR-34a-5p
- mmu-miR-124-3p
- mmu-miR-195a-5p
- mmu-miR-26a-5p
- mmu-miR-9-5p
- mmu-mir-137

microRNA set: GO0045638 negative regulation of myeloid cell differentiation
